Organism: Candida parapsilosis CDC317
Source: Gene Ontology annotations
Aspect: cellular component
Evidence codes: IEA electronic annotation

Genes annotated directly (1):
- CPAR2_500800 (uncharacterized protein): part of, IEA

Further genes annotated to more specific terms (2):
MDN1, CPAR2_808540

GO term: preribosome
Any complex of pre-rRNAs, ribosomal proteins, and associated proteins formed during ribosome biogenesis.
Identifier: GO:0030684
Parent terms: is a ribonucleoprotein complex
Child terms with annotated genes: preribosome, large subunit precursor (1); preribosome, small subunit precursor (1)
